Kinase: RIPK1 (receptor interacting serine/threonine kinase 1)
Species: Homo sapiens
Database: KEA3, PhosphoSitePlus 2021 library
Content: substrates from PhosphoSitePlus

Substrates (2):
DAB2IP, RIPK1
